# chorio-allantoic fusion

Organism: Mus musculus
Source: Gene Ontology annotations
Aspect: biological process
Evidence codes: IGI genetic interaction; IMP mutant phenotype

The cell-cell adhesion process in which the cells of the chorion fuse to the cells of the allantois.

Genes annotated directly (10):
- Bmp5 (bone morphogenetic protein 5): involved in, IGI with Bmp7 PMID:10079236
- Bmp7 (bone morphogenetic protein 7): involved in, IGI with Bmp5 PMID:10079236
- Ccn1 (cellular communication network factor 1): acts upstream of or within, IMP PMID:12446788
- Dnajb6 (DnaJ heat shock protein family (Hsp40) member B6): acts upstream of or within, IMP PMID:10021343
- Erf (Ets2 repressor factor): acts upstream of or within, IMP PMID:17502352
- Itga4 (integrin alpha 4): acts upstream of or within, IMP PMID:7539359
- Lef1 (lymphoid enhancer binding factor 1): acts upstream of or within, IGI with Hnf1a PMID:10090727
- Vcam1 (vascular cell adhesion molecule 1): acts upstream of or within, IMP PMID:7530222; IMP PMID:7539357
- Wnt7b (WNT family member 7B): acts upstream of or within, IMP PMID:11543617
- Zfp36l1 (zinc finger protein 36, C3H type-like 1): acts upstream of or within, IMP PMID:15226444

Identifier: GO:0060710
Parent terms: is a cell-cell adhesion; part of labyrinthine layer morphogenesis
